microRNA set: Zfp931
Species: Mus musculus
Database: miEAA, miRTarBase mature

microRNAs (12):
mmu-miR-1187 mmu-miR-1198-5p mmu-miR-466a-5p mmu-miR-466d-5p mmu-miR-466e-5p mmu-miR-466i-5p mmu-miR-466k mmu-miR-466l-5p mmu-miR-466p-5p mmu-miR-511-3p mmu-miR-743a-3p mmu-miR-743b-3p
